Gene set: SUM1315MO2 (part 2 of 2)
Species: Homo sapiens
Database: Harmonizome dataset Heiser et al., PNAS, 2011 Cell Line Gene Expression Profiles
Set type: cell line
Association: gene-cell line associations by differential expression of gene across cell lines
Measurement: gene expression by microarray

Low expression, continued:
GCH1, LARS2, SHB, TASP1, S100A13, NEUROD4, GNGT1, KRT8, SCYL3, TRIM31, ORMDL2, FRMD4B, TNNT2, TRAFD1, CCDC73, CRYBG2, PRKD2, URM1, THBS1, ZC3H12A, GTPBP1, ARHGEF7, SNX4, MZF1, EPN2,
PDK2, UGT2B11, RGS21, SPINK9, SUSD1, ETFB, PNPLA4, SLC12A7, DSP, TBC1D3, IER5, BCR, TSPYL2, OR7A17, USF1, CAPN1, STK24, ATXN3L, TEAD3, STAP2, IRF2BP1, PEX5, SYTL1, FBXO21, LDHAL6A,
SLC43A2, TMEM62, FAM131B, RHBDD2, FGD4, GDF9, FADD, SLC33A2, AP1M2, ARSH, ITFG2, CATSPER2P1, FKBP4, OTOP3, MYBL2, MANEAL, NVL, MEPCE, FKBP2, PPP1R12B, OR5D16, SPRR2B, FAM74A4, PIGC, SRY,
ARHGEF5, TP53INP1, OTUB1, IGLV2-23, PI4K2B, BAIAP2, PRAMEF14, GOT2, ZNF692, SEPTIN6, RAE1, SPRYD4, MED11, RASSF5, ATG4A, NSUN2, TSR2, CRB3, IVL, CXXC5, HSF5, MCAT, ING1, GNAT3, DECR2,
SREBF2, APLP2, OR51B5, SIPA1L2, HYCC2, SACK1G, COG2, TMIGD1, TCF21, SEPSECS, H2BC18, PECR, P2RY13, ZDHHC9, FUT1, BBS1, BCL2L13, HPCA, PCCB, BAMBI, NUP155, COQ7, BRAP, NNAT, BICDL1,
MRGPRX4, ANKRD31, KCNV1, RNASE3, FAM9A, CD209, RSRC2, DEFT1P, RXRA, OR2T33, KRT38, TMEM164, ST3GAL4, LRP6, CDO1, FAM110A, SLC44A2, ATP10B, CPA2, EVPL, RBM4, KLC3, MYO5B, MRGPRX3, SLC9A1,
PACSIN2, MRPL55, RAB11FIP4, NUAK2, CFHR1, NECTIN2, PTGFRN, PER2, MIA2, EPAS1, SLC38A1, ZNG1B, CBY2, GSTA1, OPRK1, TBC1D3C, DRD5P1, RAB27B, MEIS3, TTLL6, ZBTB7B, MARCHF6, TNFRSF10A, EFNA2, ASS1,
ARL8A, CHMP4C, CWC15, CD46, NIPBL, ZBTB39, PIGT, GET3, ECSIT, PSTPIP2, DACH2, UBOX5, TCEAL5, STMN2, DDX17, HINT2, MANSC1, MGAT5, TPBG, WBP1, ZNG1C, RBM41, PARL, LIMCH1, PCDH1,
OR1E1, BRD1, TIGD3, CD300E, AP1G2, USP38, AMIGO3, GK5, OR6C68, LRCH4, SLC35A3, PPP1R13B, SERINC2, CDY1, SOX4, B4GALNT4, TANC1, RAPGEF5, COLEC11, ADCY6, SPINK1, DEFB110, RNF144B, TIMM17B, TEX261,
CNNM4, DPAGT1, MID2, EXPH5, TSKU, DALRD3, PPFIA1, MRPS26, ADNP, NINJ1, TAPBPL, MARVELD3, ANK3, ADH1A, PCYT1A, SPATA2, SH3GLB2, OR12D2, TBC1D3B, TNK1, CDC42EP4, CORO6, IGHMBP2, ABCA9, UQCRC1,
JUP, ARF1, EPHB3, KPTN, ADGRG6, OR5K4, SPTBN2, COL21A1, CABLES1, EIF2A, GJA9, GUK1, LGR4, TMEM79, RFPL1, KCTD1, OR2M4, COMMD7, BDH1, KIAA0040, CHMP2A, PLCXD3, TRIB3, ZNG1E, ZNG1A,
TIPE2, SYNE2, FUCA1, RBPMS, SBF1, QDPR, PTOV1, BAG1, PLXNA1, IGSF11, RNF121, SH2D4A, RHOV, FAM43A, LGALS3BP, ZNF707, OR1N2, WDR70, BRI3BP, HCLS1, TMT1A, IGLV9-49, PKP4, ANKRD30A, OR1E2,
DNAH12, RBCK1, CCL3, CEMIP2, RC3H1, UGT2B17, KRTAP19-1, CATSPER2, PAK2, PLEKHA7, DHRS7B, EAF1, XRN1, NR2F6, PPP3R2, DBR1, STYK1, PISD, FSTL5, RAB11FIP1, CRNKL1, SCAP, LEAP2, PPP1R2, MTUS1,
RCE1, CR1, SHROOM3, PTPRU, SHMT1, ORMDL3, IL3RA, CYP2A7, CBX4, SERPINB1, NFKBIA, ZNF622, TRIM48, MED28, PHLDA2, DENND11, SEMA3F, TMEM160, CCDC63, INSL5, LORICRIN, VPS16, SLC2A8, CELSR2, BCKDHA,
AFTPH, STX6, CCL18, TMBIM4, NDUFC2, FMN2, BAZ1A, RAI2, YIPF6, SLC35A2, TRIAP1, RGS3, EML2, RALYL, GALNT5, RNF123, NCAPD3, IVNS1ABP, TMEM9B, TMEM147, PDZK1, PLA2G2D, ACVR2B, CASP8, NXF2,
TYW1, FMO9P, ABCB10, S100A16, FCRL2, BCDIN3D, MMAB, NKAPL, MKNK2, SPAG8, FBXW12, CNTN3, VSTM2L, IL33, GFUS, RNF7, SLC10A7, MAN1B1, KCTD3, GALNT1, OPHN1, VAMP8, CKMT1B, ESPNP, IGLV2-8,
KRTAP5-2, ETV3, PTER, GNB2, VAV2, USP53, EFNA4, DLG3, OR4K15, ZC3H7B, FBXW5, GOLGA2, ALG3, MAGEA11, CEACAM8, GRIP1, TSSK1B, PLP1, SLC4A1AP, PRSS21, KCNK6, AP4E1, NUDT4, SPINT3, NDUFS2,
AKAP9, DOP1A, DLD, CST1, SLC25A31, FIS1, MPP7, FUNDC2, GSK3B, DUSP4, HSF4, CDS1, SESN1, PHF8, NCBP2, HSD3B1, CLPB, TNFSF12, VASN, WNT7B, OR11H1, ZXDC, PHLDB3, NDUFA3, RPS6KA1,
ZSCAN23, ETNK2, OR4M2, EFNB2, ZNF672, CBLN1, CCDC88C, SCRN1, ANXA3, TXNIP, THSD4, NUDT17, FCRL4, ATP6V1E1, DHCR24, GSTA5, ACAA1, NAPA, TCEAL3, OR7E85P, HYOU1, STAC3, NFKBIZ, AK1, RHOD,
SP2, DPH1, KLC4, TOR1AIP1, PSD4, NR1I3, GPD2, BMP5, KRT7, STUB1, NUP210, PCSK7, HGF, SLC15A3, TMEM102, GPR151, GPR68, UGP2, CBX8, LRBA, SUDS3, IRF5, CNTN4, SDHA, ZNF710,
CDY2A, ANAPC4, TC2N, PROC, FOXRED2, TMEM87B, CREG1, TSPAN15, PAGE3, RPTN, KLC2, SLC27A2, HIVEP1, JMJD4, MYOCD, DCUN1D2, PHKA2, MYD88, ZBTB37, SLC6A4, GBP6, LLGL2, AP2M1, SOSTDC1, DAPK2,
MACROD2, ANKRD20A2P, NUP214, PDE4D, CYP4F12, PRR15, NACAD, CARS2, PANX1, SLC9A4, RNASET2, PTPN4, EFEMP1, REL, GTF3C2, ICOSLG, KCNJ8, ZNF446, ZDHHC13, UGT2B28, SNAPC4, STING1, ATP6V1F, L3MBTL2, SLC67A1-AS,
NDUFV1, RAB22A, ZFP64, UNC13C, ARHGAP27, STX3, SLC17A3, YWHAG, PTGES2, MAB21L2, ZNF792, ALDH16A1, TMEM35A, ELF2, MADD, FIBCD1, ATP2A2, H2BC14, SETMAR, GPR12, LRRC8A, ZNF451, MAGEB6, TMEM63A, LMX1B,
ABHD12B, GRIPAP1, GRHL1, TAOK3, INHBA, SIPA1L3, EPS8L1, RSBN1L, PNKP, AGPAT3, PGF, RNF43, NHERF2, TNFAIP2, PARP11, MPHOSPH10, PRKCZ, FASTKD3, RDH13, TIPARP, SLC25A14, SMPDL3B, FOLH1, WBP2NL, MPZL3,
CCR7, IGLV5-48, AMTN, SECISBP2, UBAC1, NANOG, ARHGEF12, HOXC11, OR2T4, TMEM184B, GLOD5, CLEC4M, MICAL2, MFNG, ZGPAT, OR51M1, SLC7A14, MPP3, GPR107, IRS4, ZPBP2, OR8J1, GDF5-AS1, ENAH, AGBL3,
CDC25A, RHOB, BCL7B, PLK2, BCL2L1, TUBGCP3, RABL3, TSHR, PCNX2, VPS11, H2AC20, GJE1, FAM47A, ANKRD13D, CRYBA4, A2ML1, ZBTB33, CRISPLD2, SLC25A29, PUS3, PAX9, DHRS1, ZNF552, NDUFA5, STX17,
ERBB3, BIRC8, SLC4A11, THYN1, SSNA1, CHID1, NSUN3, OR4C46, PKP2, OR7E91P, TAS2R38, LSG1, LIX1, MYO5C, OR5B2, MIDN, STXBP2, PTPN6, EGLN3, ELF3, IPO8, TDRD6, ZNF483, PARD6B, ACVR1B,
RRH, REXO4, GSTM5, SERTAD1, PARP12, MYL3, GPATCH1, MBNL2, OR4C15, FOXO3, MTAP, ANKRD16, RMND5A, DEFB131A, SLAMF8, FAM53C, GSTCD, ARFGEF2, ARHGAP8, DNAH10, NPDC1, RAB20, CDK10, RNASE8, STT3A,
STARD10, CORO2A, BBOX1, CCDC97, SPRR2E, INCENP, KRT6B, PGBD2, FYTTD1, DEFB117, MICALL2, GFOD1, HSPB6, DEFB112, SRXN1, FANCM, PDE11A, CLPS, UNC119B, GCC1, ARMC8, KRT17, RPL41, PLXNB2, HOXC13,
TBC1D3P2, MEGF9, RAB6A, EHD1, CD24, TP53I11, ID3, CRELD1, INE1, SLC44A1, OR2A1, LILRA6, HBB, RSPH1, GMDS, COPS7A, BGLAP, GIMAP5, CAMP, KPRP, CGN, CYP4F8, KMT5B, LLGL1, MAGEH1,
RELT, FABP1, ASB6, MAP3K13, TSSK2, FIZ1, L2HGDH, BAZ2A, DEFB103A, TOX4, CD81, ARHGEF16, HDAC11, RELL2, TTC32, ITGB4, CEP295, PLA2G10, NOS1AP, CALCA, EI24, SOX2, PPIF, TCP10L3, PCDH11Y,
UPF3A, TALDO1, ALDH8A1, TSPAN9, CCDC39, DRD3, ZNF3, SLC2A2, OR6C75, ZNF133, FARP1, DSC2, H2BC6, ATG16L2, PRSS22, OSBPL7, SEC16A, PHKG2, LCE3C, RASA2, TFRC, H2AJ, NFX1, MIER3, IGSF9,
OR5AP2, PAF1, TRPT1, LEO1, CAMK2N1, ZNF185, THSD7B, USP40, H2AC14, LCE1D, IRF6, TSLIG3C, TCEAL6, PLCZ1, IGLV5-45, PNLIPRP2, RHPN2, EXOSC7, NANOGP1, PLEKHA6, PKIB, RHPN1, TMEM154, PCNX3, COPZ1,
LRFN2, SLC39A6, SP6, SLC10A6, PSMB10, BSPRY, CCDC69, SSH3, SH2D3A, HIP1R, VPS37C, WWP1, VIL1, ATCAY, SLC3A1, CISH, REG1A, RNASE9, SNRK, PNPLA2, SACK1H, SSX4, SFXN2, SLC25A36, PHETA1,
KIF1C, TYROBP, MBD3L2, TARBP2, TOM1L2, SLC35H1, ADRB1, EPS8L2, OR2M7, SDC1, NDRG2, CERT1, TESK1, KRT2, PEX19, CBLL2, ADCYAP1R1, SLC39A12, PPP1R3D, OR2T8, PPARGC1A, LTF, GPR137, MTMR3, PCLO,
SUV39H1, OR10H4, UCHL5, TCTA, TOMM40L, MYO3B, RAF1, DDX59, TSPAN2, H1-10, TEX2, MYLIP, LRRC26, OR6Q1, KRT1, CLEC5A, SNRPD3, CDKL4, FMO2, TPRX1, NEDD9, OR5J2, UNC5A, MINDY2, EPB41L4A,
TMEM145, TRDN, HMBS, ISLR, RPL35A, ST7, CALML6, ADRA2A, KIAA0513, ADIG, ATP5MF, GCKR, NAT2, AKT2, CYP8B1, TOMM70, SLC22A4, ZDHHC5, AKAP8, DUSP8, EED, ANKRD20A4P, MGST2, RAB19, MED22,
LMTK3, OR6N2, SACK1B, IGFBP2, CDC50B, TBCE, SIGLEC10, CXCL16, LMBR1L, NOSTRIN, DEDD2, MEGF6, MPDU1, OR5AN1, TTTY9A, TRARG1, BMP4, MORC1, SEMA4D, CRYBB2, DENND1C, SHC3, MTMR12, MT3, SLC37A4,
TNNC1, TRIM8, KRTAP19-6, ALS2CL, CNOT12, ORM2, PAIP1, TLR10, UMPS, FUT9, SPRR2D, ZZEF1, SLC10A1, LAIR2, OR4Q3, RFFL, KRTAP5-3, AP4S1, TMEM97, LRP5L, GFPT1, OR2G6, CYB5R2, ABCA1, CTXN3,
MFN1, SNX19, FCHO2, CADM4, DOCK9, GREM2, VCX, KRTAP5-1, TENT5B, PCGF3, H19, SLC29A2, PLA2G4B, H2BW2, TTC9, PPP5C, WDR90, BMP8A, GYS1, PCCA, PMCHL1, CA5A, RGS7BP, ARHGDIG, KITLG,
CCDC120, PYM1, LIG1, ITPK1, FAM234B, VPS50, FABP3, BTG2, FOXI2, AIFM2, TMEM63C, TFIP11, CRYBA1, PRR12, MCHR1, IGFL1, ITGA2, MAP4K3, CTDSPL, RCC1L, CLDN2, CLCN2, NSUN5, FBXO47, KRT37,
TUBB1, POR, ZNF324, PFKFB3, KCNK9, EPHB4, PON1, TTC5, ACSL1, LRRC61, CGB3, TRBV5-1, SH3TC1, SPANXN5, FAM234A, PLPP4, IL9R, METTL1, IKBKE, SLC37A1, VSIG8, OR2Y1, SLC12A9, PRG4, HSD17B10,
ATP5F1E, CPSF4, TMEM183A, CLPX, GIN1, PC, SDSL, CSF1R, CHIA, MYRIP, THRA, FZD1, VAX2, GPR45, BIN2, UBE2E2, CHML, OR4F6, TMEM140, ZNF24, POLR2L, ECM2, SYVN1, NOXA1, AQR,
CD3G, TPTE, PTK2B, ZNF620, MMD2, WDR38, TSC22D2, H3-3A, DHRSX, ARF3, PYCARD, ABCA7, PRRG4, ESRRA, FUT7, A3GALT2, HPDL, PEX13, TMPRSS11E, ZNF33B, MC2R, KCNC1, BRMS1, PRPF40B, HES2,
ZMYND15, HADH, SSX1, VIPR1, NEBL, DMRTA1, LTO1, FER1L6, WIPF3, SMPD2, DBNDD2, H2AX, KLHL20, HES6, H1-5, MRPL11, MUC2, UPF1, MOCOS, OBSCN, MAK, SEMA4A, SH3BP5L, USP18, STATH,
BCL2L10, IL27, ABHD12, RAD18, DNAJC17, SPANXN3, OR6P1, BHMT2, MLXIPL, DYNLT1, TGFBR1, PEX11B, TMPRSS13, LCORL, ASZ1, FAAH, GDPD3, ALPI, PALMD, KCNMB1, FAM9C, CARD10, PRLH, OSCAR, GALNT6,
POU1F1, CNTNAP3B, TMED6, MCF2L, SLC22A20P, PAQR6, GAS7, AKAP5, COQ3, CASP4, OR2L1P, PATJ, CHRD, RBSN, KRTAP9-8, HSD11B2, NCKIPSD, DHODH, TTC24, CEACAM20, PPA2, TGFA, FBLN2, RANBP6, DHRS13,
IGLV1-47, FUT6, FBXW7, MPZL2, TSPY1, MED9, RPAP1, FKBP6, KRT33A, COL24A1, GATA2, FGFR3, RNF152, TNN, RFPL4B, SLAMF9, SMARCA2, AKR1C4, OR2T11, ESPN, ADSS2, TRGV9, OR5K2, SYT8, ZC3H8,
SMARCD1, SH2B2, CNOT4, CNKSR1, ARPC1A, CCDC57, LECT2, RABEP2, SENP2, TBC1D8, NCOA4, NMNAT2, OR5D18, NPSR1, KCNK2, DGAT2, OR8D1, SLC71A2, NT5C1A, DBX1, CEACAM4, RAP1B, KRT15, CCDC50, FAM25A,
KLHL14, MKLN1, NKX2-5, TOR1AIP2, PIK3C2B, ARRDC1, SAMD3, NBPF7P, DPRX, NFIB, OR1I1, MASP2, TMOD4, SDC4P, TLE2, G6PD, AMIGO1, DSPP, GDPD5, PDE5A, SMOC2, LBP, KLHL33, GPRC5C, PRP4K,
PHPT1, SP7, PTPN1, MAGEB16, STAT2, ARRDC4, NTRK3, KCNS3, HHEX, FARS2, WFIKKN1, RORC, KLHDC7A, CLCNKA, GOLGB1, OR2A7, SPANXC, SEC14L2, FOXB1, SYNGR1, DGAT2L6, CDKN2AIP, ZNF574, NBPF6, OR4D11,
PPP1CA, LYNX1, BTBD6, MGAT4A, OR8D4, DMAC2L, ZNF648, TAS2R42, ZFYVE27, C2, LY86, NEK4, SALL4, RFPL2, RTF1, EVX2, ACSM2A, PLAGL2, SOX13, MST1R, VILL, SLMAP, CCDC6, YY1AP1, DDN,
CHRNA2, APOL1, CCNJL, U2AF2, GATA6, KCNG4, COBL, KLHDC7B, CALHM4, FBXO28, RNF125, CARD6, CST4, PPBP, EDN1, HES4, RASSF6, REPS2, CORO1B, OPN3, LRRC19, PHF12, RBM18, PROX2, BLOC1S1,
ZSWIM1, NPEPPS, NEU4, PDE1C, CYP4F3, ANKFN1, SERPINI2, UGT2B4, ATPAF2, CMTM5, TMTC4, FAM90A1, CNDP2, OSBPL2, KCTD10, ABCF3, HPD, PLXNA2, KCTD21, ZNFX1, LHFPL1, ADH1B, CYB5R1, CLEC4C, SLAMF6,
PPP4R2, STRC, OXCT2, SIGLEC11, CASZ1, EVI5L, PHF2, CDK5RAP3, RABEP1, EXOC3, PTPRF, MMP13, COPS6, CNGA2, GML, EPHA10, LETM1, TMCC1, GJB3, FER1L5, SHF, IQSEC1, DYNLL2, DNMT3A, MC5R,
SGSM1, GSTT2, MUC19, GPRC5D, CASP14, SPNS2, NR1H3, BDH2, RTN4R, FRK, CXCL5, BZW2, SUSD6, SSX7, CCRL2, SLC7A10, TMEM134, OR10R3P, ADGRE5, AHR, NBPF4, PMPCA, TOB1, CRBN, SPINK6,
SSTR4, ZBTB34, NOX1, SSTR3, CD36, CCS, CHN2, PDE6A, SBK1, SLC46A1, ARHGEF17, KLHDC9, RASGRP1, VAMP5, TMEM98, OR7D2, MYO16, LRATD1, ZNF92, TMEM80, CCDC51, KALRN, SLC25A25, DEFA6, TRAF2,
MLLT6, ENDOG, POLR2J, CAPN11, PDHB, TAS2R8, NHERF1, TMOD1, PPM1L, PRSS3, GSTA3, RNF26, SULT6B1, PAK1, APOA4, SOST, ZFP36, GGT1, OR2V2, CHST1, SERPINB4, DCPS, MUC16, SLC27A3, CXCL11,
KMT5C, ISOC2, SRPK2, CDC73, COX8A, RARB, NBL1, ADPRH, DHRS4, KRTAP6-1, RPS23, DARS2, GAGE10, DNAJA4, MORN3, SECTM1, TPCN1, PDE6B, COL4A4, RBPMS2, MTR, SYNPO2, HERC1, IFNB1, NPNT,
RAET1G, SNCG, CREBZF, PRCD, MYH16, GPR160, TGM1, CAMKK2, TLE6, RABGAP1, OSR2, DEFB1, SHROOM4, DEFB128, RAB3A, IBSP, DNASE1L1, NES, MUSK, HOXB3, ASB8, KIAA1958, NCOA5, LRRC46, RBM39,
ZDHHC23, LGALS9, SPANXN4, TNIP1, TNIK, PROK2, ZER1, GINS2, GUSBP1, LYPD6, PTCD2, ANKRD18A, TRPC6, ADORA1, PKIA, KRT75, GORASP1, IL20, PORCN, DDX31, FCGR2A, TUBGCP6, PCSK6, PLA2G3, CLK2,
BCAM, OR7E19P, PPP6C, CD164L2, NAGK, TMEM40, CPA1, BPY2, HEMGN, ICAM2, SELENBP1, CTR9, BUB1B, PRAMEF8, OR2T3, SLC20A2, RPL32P3, IL13RA1, SNAI1, OR9G1, EPHB2, PITPNM3, SULT1A2, MACO1, DYSF,
PLA2G12A, DNM1, MTMR14, RCL1, RBM14, SLC35F4, UBE3B, SETBP1, GPRASP3, LRIT2, TIGD6, GNA14, SLC67A1, ACSS1, QSOX1, SULF2, FMOD, DEFB130A, GRB14, GIMAP6, ZNF789, KPNA1, SLCO4A1, EPHA4, SLC1A2,
SPAG11B, TDRD5, BRPF1, IL15RA, ACO2, PRAMEF12, MDK, FGFBP2, OR4F4, PTK6, TSPO, USP41P, SOHLH1, AFP, CCDC125, INSC, IL1A, ATXN7, TBX3, MSI1, FAIM2, ENO2, HDGF, RPS6KA2, PTH2R,
CX3CR1, NCOA3, CRYGS, RBM8A, IDH3B, SPIN2A, HOXB8, TRIML1, POMC, TJP3, DMKN, LPL, DVL3, CSAD, NCAPH2, MAP3K8, OR5K1, PSMD11, APOD, LRP2BP, PPP1R1B, DRC9, GBP2, PAWR, RTL1,
CMYA5, TCF24, OR56B4, SELL, ABRA, OR52H1, APC, HAVCR1, PDE4DIP, DND1, TM7SF3, APOL5, PODXL2, CFI, ALDH1A3, ARFIP2, B4GALT3, GALNT10, PLLP, SSX5, ANKRD30B, TLR3, COP1, CCND1, IRGQ,
CEP350, GABRA2, LENEP, DCAF1, TSC1, BMF, CCNB3, IGSF9B, GRWD1, SEPTIN12, KLK6, RNF39, INHBB, FBXL18, TAF1L, SPTY2D1, ADCY9, SGCG, ALG12, KCNN2, THAP12, AFAP1, GPC2, ANOS1, ZP1,
PRRT3, SLC41A3, CYRIA, TAAR2, DAPP1, NLRC5, ARID3C, SHOX, TSHZ2, GNAO1, GRHL3, CYP4Z1, P2RX5, QPRT, STYXL2, ZNF749, KRTAP3-2, WIPF2, HOXA7, LRPAP1, CYP4F22, CEACAM16, ATP8A1, PRLR, DIRAS1,
PTGES, TNK2, FCER1A, ARL13A, KRT73, ACOT4, ANKRD39, KYNU, HIPK3, PNKD, PLEKHG6, HNMT, ZNF182, AGXT, FBLIM1, AP3B2, ZNF780A, PIGX, POLB, RAD9B, KCNJ5, KHK, ZCCHC3, HIC2, JAG2,
ABCC8, OAF, PHACTR1, TTC6, EIF4G1, CDIPT, SURF2, ALOX15, OR4N2, GRM4, ACSL5, B4GALNT3, IRX4, DAG1, TRPV5, WWP2, ANXA9, CRELD2, AUH, DOC2A, KRT83, SLC24A3, CPAMD8, SPRYD3, DOK4,
KRT14, ENTPD8, PLA2G4F, FAM47B, ELAVL2, TNS1, DSC3, DCX, KIF21B, UPK2, DHRS7C, SYT17, ZNF219, RIPK3, SNX17, CABP5, CCL14, ZDHHC11, CEACAM1, KLK10, VPS25, ZNF394, PDGFB, CCDC88B, CPN1,
FXYD6, DHRS2, SATB1, TCN2, IGHV7-81, ZDBF2, RND1, OR4C6, FGF6, NKPD1, ZNF506, SCGB3A1, KCNA4, RHOH, ATP6V0A4, CHRM3, VWA1, MS4A13, CLEC2A, CCDC85A, OR52N5, EGF, CLSTN2, CALHM6, PLCD3,
LCN1, ALOX12P2, ACSS2, SLC7A8, LRRK1, BST2, ABCA2, SYTL5, STS, LAMC2, TBC1D22A, FGF13, SCG3, UGCG, SLC26A1, GJB2, ERP27, PRICKLE1, FBXO25, HYAL2, SLC13A3, SPANXA1, OLFM1, TUBA4B, RBM38,
RBP7, PARP9, DNASE1L2, HLF, TMPRSS4, HES3, CP, NCAM2, ACTL6A, TP63, SLC16A4, HSPB8, CAMSAP1, NRCAM, TGFB1I1, RABGAP1L, TENT5C, NLRP2, PIP, CNTNAP3, TM4SF19, DSG3, CTNND2, KMO
